# Human rhinovirus A73 2A (P2-A)

Organism: Homo sapiens
Source: Enrichr library Virus-Host PPI P-HIPSTer 2020
Set type: human proteins that interact, or are predicted to interact, with a virus or viral protein
Resource: http://phipster.org/

Genes (12):
ARHGEF4 YWHAB GRB2 YWHAQ YWHAZ SRC STAT1 STAT3 YWHAH SFN YWHAE YWHAG
